indole-3-glycerol-phosphate synthase activity
Candidozyma auris, Gene Ontology annotations

Catalysis of the reaction: 1-(2-carboxyphenylamino)-1-deoxy-D-ribulose 5-phosphate = 1-(indol-3-yl)glycerol 3-phosphate + CO2 + H2O.

Identifier: GO:0004425
Parent terms: is a carboxy-lyase activity
Aspect: molecular function
Evidence codes: IEA electronic annotation

Genes annotated directly (1):
- CJI97_003979: enables, IEA
